Organism: Caenorhabditis elegans
Source: Alliance of Genome Resources disease annotations
Evidence codes: IEA electronic annotation

Associated genes (32):
- zmp-5 (Peptidase metallopeptidase domain-containing protein): implicated via orthology, IEA based on MMP1 (Hsa) | marker via orthology, IEA based on Mmp2 (Rno)
- hsp-16.41 (Heat shock protein Hsp-16.41): marker via orthology, IEA based on Cryaa (Rno)
- hsp-12.2 (Heat shock protein Hsp-12.2): marker via orthology, IEA based on Cryaa (Rno)
- hsp-16.1 (Heat shock protein Hsp-16.1/Hsp-16.11): marker via orthology, IEA based on Cryaa (Rno)
- zmp-2 (Matrix metalloproteinase-B): marker via orthology, IEA based on Mmp9 (Rno)
- grd-1 (Ground-like domain-containing protein): marker via orthology, IEA based on Shh (Rno)
- hsp-12.6 (SHSP domain-containing protein): marker via orthology, IEA based on Cryaa (Rno)
- hsp-16.49 (Heat shock protein Hsp-16.48/Hsp-16.49): marker via orthology, IEA based on Cryaa (Rno)
- sod-5 (Superoxide dismutase): marker via orthology, IEA based on Sod1 (Rno)
- tpi-1 (Triosephosphate isomerase): marker via orthology, IEA based on Tpi1 (Rno)
- wrt-4 (Warthog protein 4 N-product): marker via orthology, IEA based on Shh (Rno)
- hsp-16.2 (Heat shock protein hsp-16.2;SHSP domain-containing protein): marker via orthology, IEA based on Cryaa (Rno)
- ced-9 (Apoptosis regulator ced-9): marker via orthology, IEA based on Bcl2l1 (Rno)
- hsp-12.1 (SHSP domain-containing protein): marker via orthology, IEA based on Cryaa (Rno)
- zmp-3 (Matrix metalloproteinase-C): marker via orthology, IEA based on Mmp9 (Rno)
- hsp-12.3 (SHSP domain-containing protein): marker via orthology, IEA based on Cryaa (Rno)
- ZK1128.7 (SHSP domain-containing protein): marker via orthology, IEA based on Cryaa (Rno)
- hsp-16.11 (Heat shock protein Hsp-16.1/Hsp-16.11): marker via orthology, IEA based on Cryaa (Rno)
- K03B8.6 (uncharacterized protein): marker via orthology, IEA based on Mmp9 (Rno)
- hsp-16.21 (SHSP domain-containing protein): marker via orthology, IEA based on Cryaa (Rno)
- tra-1 (Sex-determining transformer protein 1): marker via orthology, IEA based on Gli1 (Rno)
- hsp-16.48 (Heat shock protein Hsp-16.48/Hsp-16.49): marker via orthology, IEA based on Cryaa (Rno)
- wrt-7 (Warthog protein 1): marker via orthology, IEA based on Shh (Rno)
- unc-122 (Olfactomedin-like domain-containing protein): marker via orthology, IEA based on Myoc (Rno)
- cki-2 (Cyclin-dependent kinase inhibitor domain-containing protein): implicated via orthology, IEA based on CDKN1A (Hsa)
- grd-2 (Ground-like domain-containing protein): marker via orthology, IEA based on Shh (Rno)
- hsp-16.20 (SHSP domain-containing protein): marker via orthology, IEA based on Cryaa (Rno)
- eat-3 (Dynamin-like GTPase OPA1, mitochondrial): marker via orthology, IEA based on Opa1 (Rno)
- hog-1 (HintN domain-containing protein): marker via orthology, IEA based on Shh (Rno)
- grd-11 (GRounDhog (hedgehog-like family)): marker via orthology, IEA based on Shh (Rno)
- cof-2 (Olfactomedin-like domain-containing protein): implicated via orthology, IEA based on MYOC (Hsa)
- sod-1 (Superoxide dismutase): marker via orthology, IEA based on Sod1 (Rno)

Further genes annotated to more specific terms (86):
abts-1, acn-1, alg-1, alg-2, apc-2, aptf-1, aptf-2, arrd-6, atf-2, bec-1, bre-1, cav-1, cav-2, cdk-7, ceh-20, ceh-40, ceh-60, cki-1, cle-1, ctl-1, ctl-2, ctl-3, cyd-1, eef-2, F20D6.8,
gldi-4, gln-1, gln-2, gln-3, gln-5, gln-6, glt-4, gmd-2, gst-10, gst-23, haf-7, haf-8, hda-1, hda-3, hsp-60, ifa-1, ifa-3, jun-1, lam-1, lgg-2, lrp-1, mec-6, mthf-1, mtm-5, mua-3,
myrf-1, myrf-2, nex-2, nhr-35, nhr-49, nhr-64, nhr-69, nmat-1, nmat-2, poml-2, poml-3, poml-4, ptp-2, R151.1, rig-5, semi-1, semo-1, sma-6, sod-2, sod-3, sqst-1, sqst-2, sqst-3, sqst-4, srp-2,
srp-8, trx-1, trx-4, tyr-2, tyr-5, unc-130, unc-30, unc-62, vab-3, W04C9.5, Y45F10D.7

Disease: ocular hypertension
An eye disease that is characterized by elevated intraocular pressure in the absence of optic nerve damage or visual field loss.
Identifier: DOID:9282
Synonyms: ocular hypertensions; Suspect Glaucoma; suspect glaucomas
Parent terms: is a eye disease
Child terms with annotated genes: glaucoma (95)
